# neuroblast migration

Organism: Mus musculus
Source: Gene Ontology annotations
Aspect: biological process
Evidence codes: IMP mutant phenotype

The orderly movement of a neuroblast from one site to another, often during the development of a multicellular organism or multicellular structure. A neuroblast is any cell that will divide and give rise to a neuron.

Genes annotated directly (6):
- Six3 (sine oculis-related homeobox 3): involved in, IMP PMID:22071110
- Pds5a (PDS5 cohesin associated factor A): acts upstream of or within, IMP (part of enteric nervous system development; results in movement of neural crest derived neuroblast) PMID:19412548
- Nfix (nuclear factor I/X): acts upstream of or within, IMP PMID:30272140 | involved in, IMP PMID:25331604
- Ankrd11 (ankyrin repeat domain 11): acts upstream of or within, IMP (occurs in rostral migratory stream) PMID:38616269
- Pds5b (PDS5 cohesin associated factor B): acts upstream of or within, IMP PMID:19412548
- Mllt11 (myeloid/lymphoid or mixed-lineage leukemia; translocated to, 11): acts upstream of or within, IMP (occurs in retina) PMID:36131367

Identifier: GO:0097402
Parent terms: is a cell migration
